SCHIP1
Homo sapiens, miEAA, NPInter mature

microRNAs (180):
hsa-miR-543, hsa-miR-544a, hsa-miR-20a-3p, hsa-miR-515-3p, hsa-miR-326, hsa-miR-379-3p, hsa-miR-548b-3p, hsa-miR-526b-3p, hsa-miR-4282, hsa-miR-3148, hsa-miR-519e-3p, hsa-miR-1302, hsa-miR-106a-3p, hsa-miR-30c-1-3p, hsa-miR-491-3p, hsa-miR-1539, hsa-miR-3145-3p, hsa-miR-708-3p, hsa-miR-26b-3p, hsa-miR-548g-3p, hsa-miR-498-5p, hsa-miR-320a-3p, hsa-miR-597-5p, hsa-miR-143-3p, hsa-miR-3168,
hsa-miR-93-3p, hsa-miR-548h-5p, hsa-miR-591, hsa-miR-2052, hsa-miR-185-3p, hsa-miR-4289, hsa-miR-186-3p, hsa-miR-613, hsa-miR-191-3p, hsa-miR-3174, hsa-miR-3192-5p, hsa-miR-548o-3p, hsa-miR-1283, hsa-miR-146a-3p, hsa-miR-26a-2-3p, hsa-miR-643, hsa-miR-1278, hsa-miR-374a-3p, hsa-miR-142-3p, hsa-miR-559, hsa-miR-33a-3p, hsa-miR-1323, hsa-miR-129-2-3p, hsa-miR-4314, hsa-miR-653-5p,
hsa-miR-942-5p, hsa-miR-2054, hsa-miR-873-5p, hsa-miR-100-3p, hsa-miR-448, hsa-miR-548d-3p, hsa-miR-551b-3p, hsa-miR-148a-3p, hsa-miR-1271-5p, hsa-miR-320b, hsa-miR-548j-5p, hsa-miR-940, hsa-miR-466, hsa-miR-1243, hsa-miR-590-3p, hsa-miR-1183, hsa-miR-365a-3p, hsa-miR-4253, hsa-miR-130b-3p, hsa-miR-4304, hsa-miR-20b-3p, hsa-miR-1284, hsa-miR-125b-2-3p, hsa-miR-4307, hsa-miR-183-3p,
hsa-miR-486-3p, hsa-miR-1267, hsa-miR-576-3p, hsa-miR-206, hsa-miR-633, hsa-miR-758-3p, hsa-miR-548e-3p, hsa-miR-876-3p, hsa-miR-503-5p, hsa-miR-493-3p, hsa-miR-450b-3p, hsa-miR-338-3p, hsa-miR-548x-3p, hsa-miR-577, hsa-miR-192-3p, hsa-miR-1827, hsa-miR-203a-3p, hsa-miR-548f-3p, hsa-miR-422a, hsa-miR-3136-5p, hsa-miR-298, hsa-miR-548c-3p, hsa-miR-140-3p, hsa-miR-670-3p, hsa-miR-223-3p,
hsa-miR-29c-3p, hsa-miR-4306, hsa-miR-561-3p, hsa-miR-194-5p, hsa-miR-2113, hsa-miR-421, hsa-miR-433-3p, hsa-miR-195-3p, hsa-miR-1293, hsa-miR-570-3p, hsa-miR-608, hsa-miR-4269, hsa-miR-17-3p, hsa-miR-548a-3p, hsa-miR-513b-5p, hsa-miR-582-3p, hsa-miR-3183, hsa-miR-335-3p, hsa-miR-4298, hsa-miR-548i, hsa-miR-497-3p, hsa-miR-1252-5p, hsa-miR-569, hsa-miR-330-3p, hsa-miR-34c-3p,
hsa-miR-29b-2-5p, hsa-miR-654-3p, hsa-miR-15a-3p, hsa-miR-532-3p, hsa-miR-150-3p, hsa-miR-139-3p, hsa-miR-374b-3p, hsa-miR-34b-3p, hsa-miR-3163, hsa-miR-593-3p, hsa-miR-519d-3p, hsa-miR-4277, hsa-miR-323a-3p, hsa-miR-320d, hsa-miR-1305, hsa-miR-373-3p, hsa-miR-656-3p, hsa-miR-105-3p, hsa-miR-548n, hsa-miR-29a-3p, hsa-miR-320c, hsa-miR-411-3p, hsa-miR-2053, hsa-miR-96-3p, hsa-miR-126-3p,
hsa-miR-33b-3p, hsa-miR-1279, hsa-miR-802, hsa-miR-1297, hsa-miR-409-3p, hsa-miR-1179, hsa-miR-148b-3p, hsa-miR-376c-3p, hsa-miR-606, hsa-miR-556-3p, hsa-miR-106b-3p, hsa-miR-545-3p, hsa-miR-141-3p, hsa-miR-4310, hsa-miR-222-3p, hsa-miR-340-3p, hsa-miR-449c-3p, hsa-miR-4293, hsa-miR-187-3p, hsa-miR-1207-3p, hsa-miR-3164, hsa-miR-548s, hsa-miR-1248, hsa-miR-181a-2-3p, hsa-miR-550a-5p,
hsa-miR-16-2-3p, hsa-miR-548a-5p, hsa-miR-548w, hsa-miR-200a-3p, hsa-miR-1-3p
